# JAK2

Organism: Homo sapiens
Source: Enrichr library KEA 2015
Set type: substrates of a kinase
Resource: http://amp.pharm.mssm.edu/Enrichr

Genes (34):
- MAPK1 (mitogen-activated protein kinase 1)
- STAT5A (signal transducer and activator of transcription 5A)
- SIRPA (signal regulatory protein alpha)
- GTF2I (general transcription factor IIi)
- PDK1 (pyruvate dehydrogenase kinase 1)
- CDKN1B (cyclin dependent kinase inhibitor 1B)
- RAF1 (Raf-1 proto-oncogene, serine/threonine kinase)
- ARHGEF1 (Rho guanine nucleotide exchange factor 1)
- EGFR (epidermal growth factor receptor)
- PRLR (prolactin receptor)
- PRMT5 (protein arginine methyltransferase 5)
- MAP3K5 (mitogen-activated protein kinase kinase kinase 5)
- JAK2 (Janus kinase 2)
- GRB2 (growth factor receptor bound protein 2)
- STAP2 (signal transducing adaptor family member 2)
- SOCS3 (suppressor of cytokine signaling 3)
- H3C1 (H3 clustered histone 1)
- ADRB2 (adrenoceptor beta 2)
- GAB2 (GRB2 associated binding protein 2)
- PAK1 (p21 (RAC1) activated kinase 1)
- STAT5B (signal transducer and activator of transcription 5B)
- STAT1 (signal transducer and activator of transcription 1)
- CTLA4 (cytotoxic T-lymphocyte associated protein 4)
- SYP (synaptophysin)
- IFNGR1 (interferon gamma receptor 1)
- IL6ST (interleukin 6 cytokine family signal transducer)
- CCR2 (C-C motif chemokine receptor 2)
- CSF2RB (colony stimulating factor 2 receptor subunit beta)
- MAPK3 (mitogen-activated protein kinase 3)
- EPOR (erythropoietin receptor)
- STAT3 (signal transducer and activator of transcription 3)
- EZH2 (enhancer of zeste 2 polycomb repressive complex 2 subunit)
- PTPN11 (protein tyrosine phosphatase non-receptor type 11)
- GHR (growth hormone receptor)
